DisGeNET Gene-Disease Associations
Organism: Homo sapiens
Source: Harmonizome
Gene-disease associations sourced from curated repositories, GWAS catalogues, animal models and the scientific literature

SLC1A2 (Progressing Stroke)
ALB (Spinal Instability)
MYH9 (Epstein Syndrome (Disorder))
CHP1, DCTN3, DYNC1H1, IDH1, PHB2 (Chromosome 8, Trisomy 8P)
ABCB1, BMP2, BMP7, SQSTM1, TGFB1 (Spinal Stenosis; A bone deterioration disease that has_material_basis_in bony spurs, disc degeneration, or thickened ligaments which results_in narrowing located_in spinal cord. (Human Disease Ontology, DOID_6725))
CCL27, FUT1, IL2 (Perforin Deficiency)
AGT, KCNK9, REN (Low-Renin Essential Hypertension)
SNAP25 (Infection Due To Clostridium Chauvoei)
ATP2C1 (Relapsing Linear Acantholytic Dermatosis)
KIT (Isolated Bone Marrow Mastocytosis)
ACTA2 (Retinal Infarction)
STK11 (Peutz Jehgers Polyp)
CD2AP, HSPA4, TWIST2 (Mountain Sickness; disease cluster belonging to disease group other (Genetic Association Database))
LMF1, LPL (Lipase Deficiency Combined)
SLC29A1 (Spine Stiffness)
CAV3, OXTR, SRGAP3 (Chromosome 3, Monosomy 3P25)
ACTA1, SMN1, SMN2 (Acute Infantile Spinal Muscular Atrophy)
LACC1, NOD2 (Granulomatous Infection)
ALDH16A1, SPG21 (Mast Syndrome; A hereditary spastic paraplegia associated with dementia. (Human Disease Ontology, DOID_0060245))
AARS2, COQ4, ELAC2, PRKAG2, SLC6A8 (Infantile Cardiomyopathy)
CDK4, EED, MDM2, SATB2, SMUG1 (Extraskeletal Osteosarcoma)
HDAC6, LBR (Abnormality Of The Calcaneus; An abnormality of the calcaneus, also known as the heel bone, one of the or heel bone, one of the components of the tarsus of the foot which make up the heel. (Human Phenotype Ontology, HP_0008364))
DOCK8, PGM3, STAT3, ZNF341 (Hyper-Ige Recurrent Infection Syndrome)
DACT1, RPS6KA3 (Sternal Cleft)
HBA1, HBA2, HBG2, SCN2A (Bart'S Hemoglobinopathy)
PICK1 (Testicular Infection)
NAT2 (Nat1 Polymorphism)
DDR2, EBP, LBR (Calcification Of Trachea)
CYP19A1 (Urogenital Atrophy)
ATXN7, FXN, HTT (Pallidoluysian Degeneration)
